# SLC47A1

Organism: Homo sapiens
Source: miEAA, miRTarBase mature

microRNAs (52):
- hsa-miR-1275
- hsa-miR-1307-3p
- hsa-miR-1343-5p
- hsa-miR-149-3p
- hsa-miR-181d-3p
- hsa-miR-1908-5p
- hsa-miR-212-5p
- hsa-miR-3144-5p
- hsa-miR-3189-3p
- hsa-miR-326
- hsa-miR-330-5p
- hsa-miR-3616-3p
- hsa-miR-3960
- hsa-miR-4300
- hsa-miR-4467
- hsa-miR-4525
- hsa-miR-4655-5p
- hsa-miR-4665-5p
- hsa-miR-4667-5p
- hsa-miR-4680-5p
- hsa-miR-4700-5p
- hsa-miR-4706
- hsa-miR-4723-5p
- hsa-miR-4728-5p
- hsa-miR-4730
- hsa-miR-4749-5p
- hsa-miR-5008-5p
- hsa-miR-5010-5p
- hsa-miR-514a-5p
- hsa-miR-5591-5p
- hsa-miR-5698
- hsa-miR-625-5p
- hsa-miR-637
- hsa-miR-663a
- hsa-miR-6726-5p
- hsa-miR-6770-3p
- hsa-miR-6777-5p
- hsa-miR-6784-5p
- hsa-miR-6785-5p
- hsa-miR-6787-5p
- hsa-miR-6825-5p
- hsa-miR-6851-3p
- hsa-miR-6870-5p
- hsa-miR-6883-5p
- hsa-miR-6889-5p
- hsa-miR-7111-5p
- hsa-miR-7155-5p
- hsa-miR-7160-3p
- hsa-miR-8072
- hsa-miR-8089
- hsa-miR-920
- hsa-miR-939-5p
